SORCS2 (Homo sapiens): relations recorded in curated interaction databases

SORCS2 interacts with BDNF (IntAct) [PMID 24908487]; CSTF2T (BioGRID) [PMID 33961781]; DCAF10 (BioGRID) [PMID 33961781]; FNDC3A (BioGRID) [PMID 33961781]; HMGCR (BioGRID) [PMID 33961781]; HNRNPU (IntAct/BioGRID) [PMID 30021884]; KIF14 (BioGRID) [PMID 31586073]; MYH4 (BioGRID) [PMID 33961781]; NGFR (IntAct) [PMID 24908487]; NTF3 (IntAct) [PMID 24908487]; NXT2 (BioGRID) [PMID 33961781]; TRIM25 (BioGRID) [PMID 29117863]; TTC1 (BioGRID) [PMID 33961781].